# retrograde axonal transport

Organism: Danio rerio
Source: Gene Ontology annotations
Aspect: biological process
Evidence codes: IBA biological aspect of ancestor; IMP mutant phenotype

The directed movement of organelles or molecules along microtubules from the cell periphery toward the cell body in nerve cell axons.

Genes annotated directly (2):
- tmem108 (transmembrane protein 108): involved in, IBA
- vezt (vezatin, adherens junctions transmembrane protein): acts upstream of or within, IMP PMID:32788307

Further genes annotated to more specific terms (1):
- kif1ab (kinesin family member 1Ab)

Identifier: GO:0008090
Synonyms: retrograde axon cargo transport
Parent terms: is a axonal transport
Child terms with annotated genes: retrograde neuronal dense core vesicle transport (1)
